Organism: Saccharomyces cerevisiae
Source: ChIP-Atlas target genes
Method: ChIP-seq peaks within 1 kb of the transcription start site, averaged over public experiments; at most 1,000 genes are listed

Genes ranked by mean peak score (216):
YLR162W, YLR161W, YLR159W, YLR156W, RRT15, TRM13, MDH2, MLS1, DCP2, PCK1, SFC1, RPL43B, RPL37A, FBP1, CDA2, ALD6, SPO24, ICL1, YGR067C, ADY2, RFS1, REG2, YAT1, PRM4, EFT2,
EFT1, ATO3, FLC2, ACS1, YLR159C-A, YLR157C-C, YLR156C-A, YLR154C-H, SIP4, DPB11, RPS7A, RKI1, CIT2, YOL103W-A, YPR158W-A, YOR142W-A, YMR051C, YML045W-A, YGR161C-C, YGR038C-A, YER159C-A, YDR316W-A, YDR098C-A, YBR012W-A, YLR256W-A,
YHR218W, YBL111C, YHL049C, ROT2, OM14, YMR050C, YER160C, YER189W, YFL068W, YER190C-B, YGR161C-D, YBR012W-B, JEN1, YML040W, YLR227W-A, YJR026W, YDR261C-C, YPR158C-C, YPL257W-A, YLR157C-A, YER137C-A, YDR365W-A, YLR035C-A, YOR142W-B, YPR158W-B,
YPR203W, YFL065C, ADR1, YGR038C-B, YDR098C-B, YJR028W, YLR154C-G, YPR137C-B, YLR227W-B, YGR027W-A, YPR137C-A, YAR010C, YDR261C-D, YPR158C-D, YNL054W-A, YHR214C-C, YHR214C-B, KNS1, COX19, STL1, HXT1, YDR365W-B, VHR1, RGI2, YPL257W-B,
YLR157C-B, YJR027W, YER138C, YOL103W-B, YML039W, YLR464W, YEL076C-A, YEL076C, YEL075C, YML133C, YJR029W, YGR027W-B, YRF1-4, YML045W, YDR316W-B, ACH1, UBP15, ADH2, YAR009C, TLD1, HXT5, BAT2, PUT4, CIN1, YNL054W-B,
IDP2, IDH2, IDH1, YHL050C, ZEO1, SHR5, MDY2, YER138W-A, RRN11, CAT2, YRF1-8, YRF1-7, YRF1-6, YRF1-5, YRF1-3, YRF1-2, YRF1-1, HMS2, MGA1, CSR2, APL4, RAS1, CRC1, YPR202W, YFL064C,
YFL066C, TPO2, CBF2, EPL1, BUD27, LGE1, LEE1, YEL077C, SRF1, RPL41B, NDJ1, YLL066C, FAT3, SPG4, YOR394C-A, GLN1, YFL067W, YHR214W, YHR213W-B, YHR213W-A, YAR066W, YAR064W, YDL086W, YDL085C-A, LUC7,
LEU2, YJL028W, YJL027C, RNR2, YHR219W, GAL3, SNA3, INO1, TAR1, KGD1, YPR204W, ESF1, MET4, LEU4, YLR462W, YJL225C, YIL177C, YAT2, PRO3, YJL107C, IME2, YML054C-A, GDH2, NDE1, MRPL15,
YPR063C, ROX1, IMD2, YOR192C-C, VPS53, YKR041W, PYC1, AGP3, PTR2, WTM1, ECM11, HAP4, WHI5, TGL5, LPX1, PIL1

Factor: CAT8 (DNA-binding transcription factor CAT8)
